Organism: Bos taurus
Source: Gene Ontology annotations
Aspect: biological process
Evidence codes: IBA biological aspect of ancestor; IEA electronic annotation; ISS sequence or structural similarity

Genes annotated directly (3):
- CLDN2 (claudin 2): involved in, ISS
- LTF (lactotransferrin): involved in, ISS
- SFTPD (surfactant protein D): involved in, ISS

Genes annotated directly: involved in, IBA (13):
P62808, G3N080, H2BC26, LOC112448555, F1MJU1, G3MWH4, H2BC12, A0A3Q1M914, RNASE2, H2AC12, BPIFB1, H2BC15, G3N0F3

Genes annotated directly: involved in, IEA (4):
- A0A3Q1M3R3
- PLA2G1B (phospholipase A2 group IB)
- H2BC11 (H2B clustered histone 11)
- APOA4 (apolipoprotein A4)

GO term: innate immune response in mucosa
Any process of the innate immune response that takes place in the mucosal tissues.
Identifier: GO:0002227
Parent terms: is a mucosal immune response; is a innate immune response
